GO term: establishment of mitotic spindle localization
Species: Sus scrofa
Database: Gene Ontology annotations
Description: The cell cycle process in which the directed movement of the mitotic spindle to a specific location in the cell occurs.
Identifier: GO:0040001
Synonyms: establishment of mitotic spindle localisation; mitotic spindle positioning; mitotic spindle positioning or orientation; spindle positioning involved in mitotic cell cycle
Parent terms: is a establishment of spindle localization; is a microtubule cytoskeleton organization involved in mitosis
Child terms with annotated genes: establishment of mitotic spindle orientation (23)
Aspect: biological process
Evidence codes: IBA biological aspect of ancestor; IEA electronic annotation

Genes annotated directly (4):
- KPNB1 (karyopherin subunit beta 1): involved in, IEA
- CLASP1 (cytoplasmic linker associated protein 1): involved in, IBA
- DYNC1H1 (dynein cytoplasmic 1 heavy chain 1): involved in, IBA
- NUSAP1 (nucleolar and spindle associated protein 1): involved in, IEA; IBA

Further genes annotated to more specific terms (23):
ARHGEF2, CCDC66, CDK5RAP2, CENPA, DCTN1, ENKD1, GJA1, GPSM1, GPSM2, HDAC3, HTT, INPPL1, ITGB1, KAT5, MISP, NDC80, NSFL1C, NUMA1, PAFAH1B1, PKHD1, SPDL1, UBXN2B, ZW10
